Organism: Mus musculus (genes given as human orthologs)
Source: Harmonizome dataset MPO Gene-Phenotype Associations
Set type: phenotype
Association: gene-phenotype associations from phenotyping studies of knockout mice
Measurement: association by various assays depending on phenotype

Genes (27):
PROKR2, ASPM, VGF, GNRHR, AHR, LIN28A, MCPH1, LHCGR, GALP, NOS1, MARK2, TET1, CFTR, UBE3A, KISS1, ATR, KISS1R, NPC1, DMC1, DND1, SYCP1, SH2B1, ZP3, UBB, CSF2,
FSHR, SPO11

Set: decreased ovary weight
reduction in the average weight of the female reproductive gland containing the germ cells (Mammalian Phenotype Ontology, MP_0004856)
Link: http://www.informatics.jax.org/searches/Phat.cgi?id=MP:0004856
